Gene set: Paliperidone Palmitate
Species: Homo sapiens
Database: Enrichr library PhenGenI Association 2021
Set type: genes mapped to variants associated with a trait
Resource: https://www.ncbi.nlm.nih.gov/gap/phegeni

Genes (209):
ACTN4P1 ADCK1 ADGRE3 AFF3 ALKBH1 AMBP ANKRD55 ANO4 ARHGEF28 ATXN8OS B9D1 BARHL2 BRINP3 C3orf38 CA12 CACNA1B CACNA1S CALD1 CASC17 CBLN2 CBX1P5 CCDC122 CDC14C CHCHD6 CKS1BP2
CLIC5 CLMP COL26A1 COX6CP5 CR1 CR1L CSMD1 CTNNA3 CTSC CUX2P1 CWH43 DGKZP1 DKK3 DLGAP2 DMAC1 DPP10 DSEL EFNA5 EGFEM1P EIF3F ENOX1 EPG5 ETS1 EVL FAM149B1P1
FAP FLJ31104 FSTL5 FUCA2 GAPDHP21 GAPDHP70 GLT6D1 GTSCR1 H3Y1 HAVCR1P2 HDHD2 HIBCH HMCN1 HMGB3P3 HNRNPA1P20 HSP90AB7P HTR1B ICE1 IFTAP IGLC7 IMPG1 IQGAP2 ISCA1P3 JCAD JDP2
KCNIP1 KCNIP1-OT1 KCNMB1 KIAA1549 KIF2B KIRREL3-AS3 KLF9 LINC00499 LINC00709 LINC00861 LINC00898 LINC00906 LINC00964 LINC01152 LINC01220 LNX1 LOC100506127 LOC102723436 LOC102724001 LOC284930 LOC643542 MALAT1 MICAL2 MIR100 MIR148A
MIR3681 MIR3924 MIR4432 MIR4493 MIR5702 MIR8081 MRPS35P1 MRPS36P1 MTCL1P1 MTHFD2P4 NECTIN1 NFS1 NPM1P28 NPM1P52 NRAD1 NRIP1 NRP1 NSMCE2 NXN NYAP2 OR10D1P OR10D3 OSCP1 OTUD7B OXR1
PABPC1P11 PAEP PDE5A PECR PHACTR2 PHB1P14 PHF20 PIM3 PLCB1 PLSCR5 POLN POMT2 PPM1AP1 PRG4 PRKN PRLR PRMT8 PSD3 PTPN13 PTPN6 PTPRD PTPRT PUS7P1 RASGRF2 RBFOX1
RBMX2P1 RNA5SP171 RNA5SP404 RNA5SP73 RNA5SP94 RNF135 RPL18P7 RPL21P119 RPL21P71 RPL31P55 RPL36AP21 RPL5P24 RPL7AP56 RPS26P51 RPS29P13 RSPH14 RUNX2 SAMD4A SERPINA1 SFTA1P SGCD SGCZ SIGLEC15 SLC17A6 SLC25A1P5
SLC25A6P5 SLC47A2 SLC5A10 SMC5 SMIM2-AS1 SPTLC2 STEAP2-AS1 TBC1D22A-AS1 TCERG1L TDRP TENM2 TMEM114 TOX TRIB1 TRIB2 TRIM29 TRK-TTT2-1 TRPS1 TUSC3 UBA52P1 USP24 VGLL2 VIPAS39 VPS45 VWC2
XKR6 ZBBX ZC3HAV1L ZFAND6 ZNF326 ZNF362 ZNF572 ZNF611 ZWINT
